# NFYA (nuclear transcription factor Y subunit alpha)

Organism: Homo sapiens
Source: TransmiR v3, literature

Repressed microRNAs (1):
- hsa-mir-33a: PMID 27199118
